Organism: Homo sapiens
Source: Probes & Drugs

Targets (10):
- TDP1 (tyrosyl-DNA phosphodiesterase 1): biochemical pActivity 4.75
- RECQL (RecQ like helicase): biochemical pActivity 4.4
- KMT2A (lysine methyltransferase 2A): biochemical pActivity 4.25
- PTPN22 (protein tyrosine phosphatase non-receptor type 22): biochemical pActivity 5.28
- PTPN7 (protein tyrosine phosphatase non-receptor type 7): biochemical pActivity 5.35
- CTDSP1 (CTD small phosphatase 1): biochemical pActivity 5.23
- KDM4E (lysine demethylase 4E): biochemical pActivity 4.4
- POLB (DNA polymerase beta): biochemical pActivity 4.6
- APEX1 (apurinic/apyrimidinic endodeoxyribonuclease 1): biochemical pActivity 4.35
- GAA (alpha glucosidase): biochemical pActivity 4.25

Compound: PD231745
